Set: positive regulation of T cell proliferation
Species: Homo sapiens
Database: Harmonizome dataset GO Biological Process Annotations 2023
Description: Any process that activates or increases the rate or extent of T cell proliferation. (Gene Ontology, GO_0042102)
Link: http://amigo.geneontology.org/amigo/term/GO_0042102
Set type: biological process
Association: gene-biological process associations from curated gene annotations
Measurement: association by literature curation

Genes (66):
NCK1 LEP TNFSF9 CD70 EBI3 PDCD1LG2 CCL19 AGER CD274 IGFBP2 IL1B IGF1 CD28 AIF1 IL2 JAK2 IL12B FADD PTPRC RPS3 VCAM1 HLA-DMB CD86 SLC7A1 ICOSLG
HLA-DPA1 CD24 ANXA1 CCDC88B CD209 PYCARD CD80 PNP NCK2 IL23A HMGB1 TMIGD2 LILRB2 CD3E IL23R IL21 CLECL1 IL6ST IL15 IGF2 HHLA2 CD46 TFRC ZP4 CD40LG
IL4 CD6 TYK2 SYK ZP3 IL18 NCKAP1L CCR2 IL12RB1 PPP3CA CD1D CD276 CCL5 TNFRSF13C IL6 TNFSF4
